Organism: Homo sapiens
Source: GTRD 20.06 (part 2 of 2)
Method: at least one ChIP-seq meta-cluster of the factor in the promoter, -1000 to +100 bp from the transcription start site

Bound genes, continued:
IRF2, IRF2-DT, IRF2BPL, IRS2, IRX3, ISCA1, ISG20, ISL2, ISLR, ITFG2-AS1, ITGA5, ITGA9, ITGB3, ITGB3BP, ITGB5, ITPR1, ITPRID2, ITSN2, IVNS1ABP, IZUMO4, JAK1, JAKMIP1, JAKMIP1-DT, JARID2, JARID2-AS1,
JMJD1C, JMY, JOSD2, JRK, JUNB, JUND, KANK2, KANSL3, KARS1, KAT14, KAT6A, KAT6B, KATNA1, KBTBD11, KBTBD11-AS1, KBTBD7, KCMF1, KCNB1, KCNC3, KCNC4, KCNE3, KCNIP2, KCNMA1, KCNMB4, KCNQ1OT1,
KCTD10, KCTD6, KDM2A, KDM2B, KDM3A, KDM3B, KDM5B, KDM6A, KDM6B, KHNYN, KIAA0232, KIAA0586, KIAA1143, KIAA1549, KIF15, KIF26A, KIF26B, KIF27, KIZ, KLC4, KLF10, KLF16, KLF2, KLF2-DT, KLF3,
KLF4, KLF7, KLHDC10, KLHDC2, KLHDC8B, KLHL24, KLHL28, KLHL32, KLHL42, KLHL5, KLK1, KLK8, KLRK1, KMT2B, KMT2C, KMT2E, KMT5B, KMT5C, KRABD3, KREMEN2, KRT18, KRT8, LAMC1, LAMP1, LAMTOR1,
LAP3, LAPTM4A, LARP1, LARP4, LARP7, LATS2, LAX1, LBX1, LCOR, LDLRAD4, LDLRAP1, LETM1, LHX3, LIF-AS1, LIG1, LIMD2, LIMS1, LIN28B-AS1, LIN54, LINC00240, LINC00471, LINC00632, LINC00640, LINC00921, LINC00937,
LINC01038, LINC01116, LINC01126, LINC01270, LINC01275, LINC01366, LINC01409, LINC01495, LINC01587, LINC01679, LINC01686, LINC01779, LINC01852, LINC02140, LINC02166, LINC02285, LINC02289, LINC02361, LINC02366, LINC02404, LINC02453, LINC02481, LINC02569, LINC02577, LINC02593,
LINC02609, LINC02614, LINC02757, LINC02762, LINC02777, LINC02985, LINC03009, LINGO1, LITATS1, LMBR1L, LMBRD2, LMO3, LNCATV, LNCOC1, LOC100421093, LOC100421257, LOC101927259, LOC101927588, LOC101927661, LOC101927702, LOC101927708, LOC101927793, LOC101929494, LOC101929536, LOC101929566,
LOC102724023, LOC105369167, LOC105370047, LOC105370947, LOC105371062, LOC105376588, LOC105376892, LOC105379109, LOC107986277, LOC124900193, LOC124900431, LOC124902815, LOC124903670, LOC124904695, LOC124904890, LOC124904917, LOC124905176, LOC388282, LOH12CR2, LRATD2, LRFN3, LRP1, LRP10, LRP2BP, LRRC1,
LRRC2, LRRC23, LRRC27, LRRC37A11P, LRRC37B, LRRC40, LRRC47, LRRC51, LRRFIP1, LRRFIP2, LRRK2, LRRN4CL, LSM14B, LSS, LTBP1, LTBP2, LTBP3, LTBP4, LTO1, LUC7L3, LY6K, LYL1, LYPLA1, LYSET, LYSMD3,
LZTS2, MACF1, MACIR, MACROD1, MADCAM1, MAEA, MAFA, MAFF, MAFK, MAGED1, MAGI2, MAGI2-AS3, MAGIX, MAGOH, MAGOH-DT, MAML3, MAMSTR, MAN1C1, MANBAL, MAP1LC3A, MAP1LC3B, MAP1S, MAP2K1, MAP3K1, MAP3K3,
MAP3K5, MAP3K7CL, MAP3K9, MAP3K9-DT, MAP4K4, MAP4K5, MAPK11, MAPK8, MAPK8IP3, MARCHF2, MARCHF4, MARCHF8, MARK1, MARK2, MASTL, MAT2B, MAZ, MBD2, MBOAT1, MBOAT7, MBTPS2, MCAT, MCM3AP-AS1, MCM4, MCM7,
MCM9, MCPH1, MCPH1-DT, MCUB, MDFI, MDK, MDM2, MECP2, MED14, MED17, MED24, MED4, MEF2C, MEIS1, MEIS2, MELTF, MEPCE, MERTK, METTL21A, METTL25, METTL27, METTL4, METTL5, METTL9, MFF,
MFF-DT, MFGE8, MFHAS1, MFNG, MFSD2A, MGAT1, MGAT4B, MGRN1, MIB1, MICA, MID1, MID1IP1, MIDEAS, MIEN1, MIOS, MIR132, MIR1538, MIR17HG, MIR212, MIR22HG, MIR23A, MIR27A, MIR30A, MIR3124, MIR3178,
MIR3188, MIR3190, MIR3613, MIR378A, MIR4276, MIR4500HG, MIR4795, MIR5188, MIR548AJ1, MIR548AW, MIR574, MIR6821, MIR7-2, MIR760, MISP3, MKNK1, MKNK2, MKRN1, MLF2, MLLT10, MLLT6, MMP17, MMP2, MNS1, MNT,
MNX1, MOAP1, MOB1B, MOB3A, MOB3C, MORC2, MORF4L1, MPDZ, MPG, MPHOSPH8, MPP1, MPST, MRAS, MRNIP, MRPL17, MRPL18, MRPL2, MRPL4, MRPL40, MRPL41, MRPS2, MRPS28, MRPS31P5, MRPS33, MRPS34,
MRPS6, MSANTD3, MSI2, MSL2, MSMP, MSN, MSRB2, MT2A, MTA2, MTA3, MTCH1, MTCL1, MTERF1, MTERF4, MTFR1L, MTMR10, MTMR11, MTMR14, MTRR, MTSS1, MTSS2, MUC12-AS1, MXI1, MXRA7, MYBL2,
MYCBP2-AS1, MYCL, MYH14, MYLK, MYO1B, MYO1B-AS1, MYO1C, MYO5B, MYO9B, MYOM1, MYRIP, MZT2A, MZT2B, N4BP2, NAA25, NAA30, NAA38, NAB2, NABP2, NACA, NADK2, NAGPA, NAGPA-AS1, NALT1, NAMPT,
NAMPT-AS1, NANOS1, NARF, NARF-AS2, NATD1, NAV2, NBEAL2, NBR1, NCAM2, NCBP3, NCKAP1, NCOA4, NCOA5, NCOR2, NCSTN, NDC80, NDRG1, NDST1, NDST2, NDUFB1, NDUFC2, NDUFC2-KCTD14, NDUFS1, NDUFS2, NEAT1,
NEBL, NEDD1, NEDD9, NEGR1, NEK7, NELFA, NELFB, NEMP1, NEPRO-AS1, NFASC, NFAT5, NFATC4, NFE2L1, NFE2L1-DT, NFE2L2, NFIA, NFIB, NFKB2, NFKBIA, NFKBIZ, NFS1, NFYB, NGLY1, NHLRC4, NHS,
NID2, NINJ2, NIPA1, NIPSNAP2, NIT1, NIT2, NKAIN1, NKAP, NKAPP1, NKILA, NLGN2, NLRC3, NLRP1, NMD3, NMI, NMT1, NNMT, NOC4L, NOD1, NOG, NOL4L, NOP14, NOTCH1, NOXO1, NPEPPS,
NPEPPSP1, NPHP3, NPHP3-ACAD11, NPIPB2, NPPC, NQO2, NQO2-AS1, NR1D2, NR1H2, NR2F1, NR2F6, NR3C1, NR4A1, NR4A1AS, NR4A2, NRAS, NRBP2, NRF1, NRGN, NRK, NRN1, NRP2, NRSN2, NRSN2-AS1, NSUN2,
NSUN3, NT5C, NT5DC3, NTAQ1, NTF4, NTNG1, NUBP2, NUCB1, NUMA1, NUP58, NUPR1, NXN, OAF, OAT, OGFOD2, OGT, OLFM2, OPA1, ORAI1, ORC1, ORMDL3, OSBPL10, OSBPL1A, OSBPL5, OSBPL6,
OSGIN2, OSR2, OTUD1, OTUD4, OTUD5, OTUD7A, OTULINL, P4HA2, PABPC1, PACS2, PAICS, PAIP2B, PAK1, PAK1IP1, PAK5, PALD1, PALLD, PAM, PANX2, PAPOLA, PAPSS1, PAQR3, PAQR8, PARD3, PARD6A,
PARD6G, PATZ1, PBX1, PCBP1, PCBP1-AS1, PCBP2, PCDH9, PCGF1, PCID2, PCMTD1, PCNP, PCSK1, PCSK6, PCSK6-AS1, PCSK7, PCTP, PDE4D, PDE4D-AS1, PDE8A, PDE8B, PDGFA, PDGFC, PDGFD, PDIA3, PDIK1L,
PDK1, PDK2, PDK3, PDLIM2, PDLIM5, PDLIM7, PDS5A, PDS5B, PDZD2, PDZD7, PELI2, PER1, PER2, PET117, PEX11G, PEX26, PFDN2, PFDN4, PFKFB3-AS1, PFKL, PFKM, PFN1, PFN2, PGAP2, PGPEP1,
PGS1, PHF1, PHF3, PHKG2, PHLDA1, PHLDB1, PHLPP1, PHPT1, PHTF1, PHYHIPL, PHYKPL, PI4K2A, PI4KA, PIBF1, PICALM, PIDD1, PIERCE1, PIERCE2, PIGF, PIGK, PIGQ, PIGZ, PIH1D1, PIK3AP1, PIK3CA,
PIK3CA-DT, PIK3IP1, PIK3R1, PIM1, PIMREG, PIP4K2A, PIP4K2B, PIP4K2C, PIP4P2, PISD, PITPNA, PITPNC1, PITRM1, PJA1, PKIB, PLA2G12A, PLAGL2, PLCD1, PLEKHG2, PLEKHH3, PLEKHM1, PLEKHM1P1, PLEKHM3, PLLP, PLOD3,
PLXNA2, PMAIP1, PMEPA1, PMP22, PMPCB, PNMA1, PNPLA6, PNPLA7, PNRC1, PNRC2, POFUT1, POFUT3, POLD1, POLD3, POLD4, POLDIP2, POLE, POLR3H, POM121, POMK, POR, PPA2, PPARA, PPARG, PPARGC1B,
PPAT, PPFIA3, PPHLN1, PPIE, PPIL4, PPM1A, PPOX, PPP1CA, PPP1CB, PPP1CC, PPP1R11, PPP1R12A, PPP1R12C, PPP1R13B, PPP1R13B-DT, PPP1R15B, PPP1R16A, PPP1R35, PPP2R3A, PPP2R5B, PPP4R1, PPP4R4, PPP6R1, PPT2, PPT2-EGFL8,
PRDM1, PRDM8, PRDX2, PRELID1, PREP, PRICKLE3, PRKAA1, PRKAG1, PRKAG2, PRKAR1A, PRKAR2B, PRKCD, PRKCE, PRKCH, PRKDC, PRKX, PRMT6, PROS1, PROX1, PROX1-AS1, PROZ, PRPF38A, PRPS1, PRPSAP2, PRR5,
PRRT1, PRSS12, PRSS27, PSCA, PSD2, PSIP1, PSMA7, PSMD11, PSMD13, PSMD2, PSMD3, PSMD5, PSMD6, PSME4, PSMG3, PSMG3-AS1, PSMG4, PTBP1, PTBP3, PTCH1, PTK7, PTMA, PTP4A2, PTPN11, PTPN18,
PTPN21, PTPN4, PTPRU, PUF60, PUM3, PUS1, PUSL1, PVR, PWWP2A, PWWP3A, PXDN, PXK, PXMP2, PXN, PXYLP1, PYURF, QDPR, QSOX2, RAB11FIP3, RAB12, RAB22A, RAB24, RAB28, RAB2A, RAB31,
RAB3IP, RAB3IP-DT, RAB40B, RAB40C, RAB6A, RAD23B, RAD52, RADIL, RAET1E-AS1, RALBP1, RALGPS1, RALYL, RAN, RAP1A, RAP2A, RAPGEF1, RAPGEF3, RAPGEF4, RAPGEF6, RAPH1, RARG, RASAL2, RASAL2-AS1, RASIP1, RASL11A,
RASSF3, RASSF3-AS1, RASSF8, RASSF8-AS1, RBBP5, RBCK1, RBFOX2, RBM20, RBM22, RBM38, RBM39, RBM47, RBM6, RBPJ, RBPMS, RBSN, RC3H1-DT, RCAN3, RCBTB1, RCC2, RCE1, RCL1, RCOR2, RDX, REEP5,
RELA, REPS1, REPS2, RERE, REST, RETREG1, RETREG2, REV1, REV3L, REXO5, RFFL, RFK, RFNG, RFX1, RFX2, RGP1, RHBDF1, RHEB, RHOH, RHOJ, RHOQ, RHOT1, RHPN2, RIBC1, RICTOR,
RIF1, RINT1, RIPOR1, RITA1, RLIM, RMDN3, RMI2, RMND1, RMND5A, RMP24, RMP64, RMRP, RN7SKP11, RN7SKP114, RN7SKP92, RNA5SP155, RNA5SP82, RNASEH2B, RND3, RNF11, RNF126, RNF13, RNF135, RNF14, RNF144B,
RNF152, RNF157, RNF166, RNF168, RNF187, RNF2, RNF207, RNF214, RNF216, RNF38, RNF41, RNF44, RNFT2, RNU1-6P, RNU6-316P, RNU6-362P, RNU6ATAC, ROBO1, ROBO4, ROM1, ROMO1, RORA, RPH3AL, RPL10, RPL13P5,
RPL21, RPL29, RPL35, RPL36AP14, RPL6, RPL7AP60, RPL7L1, RPS13, RPS14, RPS27L, RPS3A, RPS4X, RPS6KA1, RPS6KA3, RPS6KA5, RRAGA, RRAGD, RRAS, RRAS2, RREB1, RRM2, RRP15, RRP1B, RTBDN, RTKN2,
RTN1, RUFY1, RUNX1T1, RUNX2, RUSC1, RUSC2, S100PBP, SAAL1, SACK1F, SAMD11, SAMD13, SAMD14, SAP130, SAP30, SAP30-DT, SAT2, SATB1, SAXO1, SBF2, SBK1, SBNO2, SCAMP1, SCAMP1-AS1, SCMH1-DT, SCML1,
SCML4, SCNN1A, SCNN1G, SCRN3, SCRT1, SCUBE1-AS1, SDAD1P1, SDE2, SDF4, SDHB, SEC14L1, SEC14L2, SEC22A, SEC23A, SEC23A-AS1, SEC31A, SEC61A1, SEC61A2, SEC63, SELENON, SELENOO, SEMA3A, SEMA3E, SEMA4B, SEMA4C,
SEMA6A, SEMA6D, SEMA7A, SENP5, SEPTIN1, SEPTIN2, SEPTIN7P13, SEPTIN9, SERBP1, SERINC1, SERPINB1, SETD5, SEZ6, SF3A1, SFT2D2, SFXN1, SFXN2, SFXN4, SGK3, SGMS1, SGPP1, SH2B3, SH3BP4, SH3BP5L, SH3D19,
SH3GLB1, SH3TC1, SHANK2, SHBG, SHC2, SHROOM4, SIDT2, SIGIRR, SIGLEC15, SIK2, SIK3, SIL1, SINHCAF, SIRT1, SIRT3, SKI, SKIDA1, SKIL, SKP1, SKP2, SLAIN2, SLBP, SLC10A3, SLC12A2, SLC12A2-DT,
SLC12A5, SLC12A5-AS1, SLC12A6, SLC12A7, SLC16A7, SLC1A5, SLC1A6, SLC22A23, SLC22A4, SLC25A15, SLC25A16, SLC25A18, SLC25A22, SLC25A23, SLC25A28, SLC25A29, SLC25A36, SLC25A4, SLC25A40, SLC29A2, SLC2A1-DT, SLC2A13, SLC2A9, SLC30A3, SLC30A6,
SLC30A6-DT, SLC30A7, SLC35A2, SLC35A5, SLC35E2B, SLC35F1, SLC35H1, SLC38A2, SLC38A4-AS1, SLC39A10, SLC39A11, SLC39A14, SLC39A6, SLC39A7, SLC41A3, SLC41A3-AS1, SLC43A1, SLC44A1, SLC45A3, SLC48A1, SLC4A2, SLC5A3, SLC66A1, SLC66A2, SLC6A6,
SLC7A5, SLC7A5P1, SLC7A8, SLC9A5, SLC9A8, SLC9D1, SLCO5A1, SLCO5A1-AS1, SLF2, SLU7, SMAD1, SMAD2, SMAD3, SMAD3-AS1, SMAP1, SMARCA2, SMARCC1, SMARCD1, SMARCD2, SMC1A, SMC3, SMG1P3, SMIM10L1, SMIM20, SMIM29,
SMPD4, SMPD4BP, SMU1, SMURF2, SMYD5, SNAI3, SNAP25-AS1, SNAP29, SNAPC2, SNAPC4, SNHG31, SNHG8, SNORA24, SNORD12C, SNRPA1, SNRPA1-DT, SNRPB, SNX11, SNX12, SNX13, SNX25, SNX25P1, SNX29, SNX29P2, SNX7,
SOCS2, SOCS3, SOCS3-DT, SOCS4, SOCS6, SOD2, SOX12, SOX2, SOX6, SOX8, SP1, SP6, SPAG1, SPAG4, SPAST, SPATA2L, SPATA6, SPCS1, SPEN, SPESP1, SPG21, SPHK1, SPIN1, SPOP, SPRED1,
SPRED3, SPRING1, SPRY2, SPSB1, SPSB3, SPTSSA, SQSTM1, SRARP, SRC, SRD5A1, SRD5A3, SREBF1, SREBF2, SREK1, SRFBP1, SRP19, SRP72P2, SRPK1, SRPK2, SRPX, SRPX2, SRRM2, SRRM2-AS1, SRRM3, SRSF11,
SRXN1, SS18L1, SSBP1, SSBP2, SSBP3, SSBP4, SSH1, SSPOP, SSR4, SSRP1, SSU72, SSU72-AS1, ST3GAL3, ST3GAL5, ST3GAL6, ST6GAL2, ST6GALNAC6, ST7-OT4, STAG2, STAT1, STAT6, STAU1, STC2, STIM1, STIM2,
STK10, STK11, STK11IP, STK26, STK32C, STK35, STK38, STMN1, STRA6, STRN, STRN4, STT3B, STUB1, STUB1-DT, STX16, STX16-NPEPL1, STX18, STX18-AS1, STYX, SUB1, SUCLG2, SUCLG2-DT, SUGT1, SUGT1-DT, SULT4A1,
SUN2, SURF1, SURF2, SURF6, SUV39H2, SYN1, SYN2, SYNCRIP, SYNGAP1, SYNGR2, SYNRG, SYT5, SYT7, SYTL1, SZRD1, TAB1, TAB3, TADA2A, TADA3, TAF5L, TAF6, TAFAZZIN, TAGLN2, TAMALIN, TANC1,
TAOK3, TAPT1, TAPT1-AS1, TBC1D1, TBC1D14, TBC1D15, TBC1D16, TBC1D17, TBC1D25, TBC1D5, TBC1D8, TBC1D8-AS1, TBC1D9, TBC1D9B, TBCB, TBCC, TBCEL, TBKBP1, TBL1X, TBL1XR1, TBL3, TBPL1, TCEA2, TCF12, TCF25,
TCF4, TCF7, TCF7L1, TCF7L2, TCHP, TCP1, TCP11L2, TDP1, TEAD3, TEC, TENM3, TEP1, TESC, TESMIN, TFAP4, TFDP2, TGFB3, TGFBI, TGFBR2, TGFBR3, TGIF1, TGIF2, TGIF2-RAB5IF, TGS1, THAP2,
THAP3, THAP9-AS1, THEM6, THRA, THSD1, THUMPD3-AS1, TICAM1, TIMM9, TINAGL1, TIPIN, TIPRL, TJP3, TLCD4, TLCD4-RWDD3, TLE1, TLE1-DT, TLE5, TLR1, TM4SF1, TM4SF1-AS1, TM7SF3, TM9SF3, TMBIM6, TMEM120A, TMEM123,
TMEM123-DT, TMEM127, TMEM131L, TMEM132B, TMEM170B, TMEM175, TMEM178A, TMEM184A, TMEM187, TMEM198, TMEM201, TMEM204, TMEM212, TMEM237, TMEM243, TMEM256, TMEM260, TMEM41A, TMEM44, TMEM54, TMEM68, TMOD1, TMSB10, TMTC4, TNFAIP1,
TNFAIP2, TNFRSF10B, TNIP1, TNIP2, TNPO1, TNRC18, TNRC6B, TNS1, TNS2, TOGARAM1, TOMM22, TOMM40, TOMM6, TONSL, TOP3B, TOR1B, TP53INP1, TPCN1, TPI1, TPM4, TPP2, TPRA1, TPRG1L, TPST2, TPT1,
TRA2A, TRA2B, TRABD, TRABD-AS1, TRAF3IP2-AS1, TRAK1, TRAM2, TRAM2-AS1, TRAPPC2L, TRAPPC9, TRERF1, TRIB1, TRIB2, TRIB3, TRIM13, TRIM2, TRIM33, TRIM4, TRIM65, TRIP10, TRPM2, TRPM6, TSC1, TSC22D1, TSC22D2,
TSC22D4, TSEN34, TSEN54, TSFM, TSG101, TSHZ3, TSKU, TSKU-AS1, TSLIG3B, TSNARE1, TSPAN19, TSPAN4, TSPAN9, TSR3, TTC28, TTC38, TTC39A, TTF1, TTLL1, TTLL12, TTLL4, TTLL7, TTTY14, TUB, TUBA1A,
TUBA1C, TUBA4A, TUBGCP2, TULP3, TULP4, TUT4, TUT7, TWF1, TXLNB, TXNDC12, TXNDC16, TXNDC5, TXNDC9, TXNIP, TXNRD1, TXNRD2, TXNRD3, TYMS, TYRO3, TZMP1, U2AF1, U2AF2, U2SURP, U2SURP-AS1, UBA2,
UBA3, UBA52, UBA7, UBALD1, UBALD2, UBAP2, UBB, UBC, UBE2B, UBE2D3, UBE2E1, UBE2I, UBE2L5, UBE2N, UBE2O, UBE2R2, UBE2V1, UBE2V1P4, UBE2V2, UBE2W, UBE3C, UBE3D, UBL7, UBL7-DT, UBN1,
UBOX5, UBP1, UBQLN2, UBTF, UBXN2B, UBXN7, UCHL3, UFSP2, UGDH, UGDH-AS1, UHRF2, UNC13B, UNC5B, UPF2, UPF3A, UQCRH, URAHP, URB1, URB2, USE1, USHBP1, USP1, USP12, USP13, USP22,
USP28, USP3, USP30, USP36, USP37, USP42, USP46, USP46-DT, USP49, USP9X, UTRN, UTS2B, VAMP2, VAMP3, VAMP8, VAPB, VARS1, VCAN, VEGFA, VHL, VIM, VKORC1L1, VMA12, VMA22, VPS13D,
VPS26C, VPS28, VPS36, VPS37B, VPS41, VPS9D1, VPS9D1-AS1, VSIG10, VTA1, WAC, WASF1, WASF2, WASHC4, WASL, WASL-DT, WBP1, WBP2, WDFY1, WDFY3-AS2, WDHD1, WDR1, WDR13, WDR20, WDR35, WDR35-DT,
WDR45, WDR45B, WDR48, WDR81, WEE2-AS1, WIZ, WLS, WNT10A, WSCD1, WT1-AS, WTIP, WWC2-AS1, WWC3, WWOX, XKR6, XPNPEP2, XPO6, XRCC6, XTBD1, XXYLT1, YAF2, YARS1, YBX3, YES1, YME1L1,
YPEL1, YPEL3, YPEL3-DT, YPEL4, YRDC, YTHDC1, YTHDC2, YWHAB, YWHAH, YY1, Y_RNA, ZAR1L, ZBED8L, ZBTB20, ZBTB24, ZBTB35, ZBTB38, ZBTB39, ZBTB42, ZBTB44, ZBTB44-DT, ZBTB46, ZC3H12A, ZC3H18, ZC3H7A,
ZCCHC7, ZCWPW1, ZCWPW2, ZDHHC2, ZDHHC20, ZDHHC23, ZDHHC3, ZER1, ZFAND5, ZFAS1, ZFC3H1, ZFP36L1, ZFP36L2, ZFP69, ZFX, ZFYVE16, ZFYVE19, ZFYVE28, ZGRF1, ZHX1, ZHX1-C8orf76, ZIC1, ZIC4, ZMPSTE24, ZNF10,
ZNF140, ZNF160, ZNF169, ZNF217, ZNF22-AS1, ZNF233, ZNF236, ZNF236-DT, ZNF250, ZNF251, ZNF263, ZNF276, ZNF277, ZNF280D, ZNF282, ZNF3, ZNF32, ZNF335, ZNF341, ZNF354A, ZNF358, ZNF367, ZNF385D-AS2, ZNF398, ZNF439,
ZNF451, ZNF48, ZNF496, ZNF511, ZNF511-PRAP1, ZNF521, ZNF524, ZNF525, ZNF540, ZNF544, ZNF557, ZNF568, ZNF571, ZNF571-AS1, ZNF575, ZNF581, ZNF585A, ZNF608, ZNF646, ZNF664, ZNF668, ZNF689, ZNF696, ZNF704, ZNF768,
ZNF829, ZNF844, ZNF852, ZNF860, ZNF891, ZNFX1, ZNHIT1, ZNHIT2, ZNHIT3, ZNRF3, ZP1, ZSCAN18, ZSCAN20, ZSWIM4, ZSWIM6, ZXDC, ZYX, ZZZ3

Factor: FOXP2 (forkhead box P2)
